Organism: Homo sapiens
Source: Harmonizome dataset DISEASES Text-mining Gene-Disease Association Evidence Scores
Set type: disease
Association: gene-disease associations from automated text-mining of biomedical literature
Measurement: association by text-mining

Genes (164):
B2M, ATP12A, ATP4A, CRYZ, SEC61G, CD79A, STK16, LYZ, TAS2R30, UMOD, RBMS2, ALB, ACE, APRT, FAN1, CYP1A1, CD4, ANKS6, PPIG, CDK5RAP1, FBXL20, SNX3, HDAC11, SLC22A9, PIGN,
WIPF3, TINAG, FGD1, KCNK5, NR2E1, NLRP5, CYP1A2, AQP2, EMC3, CABIN1, SLC22A11, IGH, SERPINB9, LRSAM1, IL2, PDSS1, CDKN2A, REN, NQO1, SLC9A2, GZMK, PRTN3, TP53, SULT1A1, PRF1,
HRH2, LRRC4C, PDSS2, CD180, CST3, ITGA4, SLC9A5, GABRE, TGFB1, HIPK2, ALPL, CD68, XDH, VCAM1, PIK3C2A, SLC9A9, KLRG1, GZMB, ATP6AP1, ATP5PO, ALPG, MB, ALPP, EOMES, AGT,
ADRA1D, IL2RA, COL14A1, HRC, EDA, POLB, SLC52A3, TSPAN8, PTH, CD27, PTGS2, AOC3, SLC22A6, MCAM, CCL5, SLC9A6, TNFRSF13B, HSPG2, LMAN1, CENPS, CXCL13, CCR5, CLCA2, CCR6, SLC9A3,
NEUROD1, DECR1, PIGA, KRT3, CAPNS1, SLC22A8, TALDO1, SLC7A9, SLC9A1, CRP, SHC2, INVS, GNS, GSTT1, GSTT4, HLA-G, CCL20, DVL1, GPT, TNF, SDC4, CYP2C19, CLDN16, HPGDS, CAMK2B,
CYP3A4, NAGA, LCAT, SLC25A20, ICAM1, THY1, WNT10A, EFEMP1, TF, OR10A4, TREX1, VAPA, TBX21, HNRNPK, GSTM1, CR2, CUBN, ASPH, DCLK3, CYP2D7, SLC12A1, SPP1, CCL13, GCDH, LCN2,
ALAD, CLCN5, GSS, CPN1, TPT1, RALA, CELA1, CYB5A, GSTP1, ANPEP, RBP4, WDFY2, MYB, CYP2D6

Set: interstitial nephritis
